Gene class: Elevated expression in Goblet cells (cell type group)
Species: Homo sapiens
Database: Human Protein Atlas

Genes (247):
- ACY3: (cell type enhanced, 50.3 nCPM)
- ADGRG7: (cell type enhanced, 41.5 nCPM)
- ADH1C: (cell type enhanced, 340.8 nCPM)
- AGR2: (cell type enhanced, 6674.9 nCPM)
- AGR3: (cell type enhanced, 845.8 nCPM)
- AKAP5: (cell type enhanced, 35.9 nCPM)
- AKR1C1 (aldo-keto reductase family 1 member C1): (cell type enhanced, 571.8 nCPM)
- AKR1C2: (cell type enhanced, 715.5 nCPM)
- ALDH3A1: (cell type enhanced, 1071.8 nCPM)
- ALOX15B: (cell type enhanced, 71.8 nCPM)
- AMIGO3: (cell type enhanced, 1.6 nCPM)
- ANO7: (cell type enhanced, 125.3 nCPM)
- ANO9: (cell type enhanced, 77.1 nCPM)
- ANXA13: (cell type enhanced, 173.1 nCPM)
- ARHGEF16: (cell type enhanced, 69.0 nCPM)
- ARL14: (cell type enhanced, 147.3 nCPM)
- ATOH1: (cell type enriched, 287.6 nCPM)
- ATP6V1B1 (ATPase H+ transporting V1 subunit B1): (group enriched, 65.0 nCPM)
- ATP7B: (cell type enhanced, 148.5 nCPM)
- AWAT1: (cell type enhanced, 6.0 nCPM)
- B3GNT6 (UDP-GlcNAc:betaGal beta-1,3-N-acetylglucosaminyltransferase 6): (cell type enriched, 92.4 nCPM)
- B4GALNT2: (cell type enhanced, 72.5 nCPM)
- BATF2: (cell type enhanced, 17.2 nCPM)
- BCAS1: (group enriched, 1262.8 nCPM)
- BEST2: (cell type enriched, 145.5 nCPM)
- BNIP5: (cell type enhanced, 303.1 nCPM)
- BPIFA1: (cell type enriched, 23186.2 nCPM)
- BPIFB1: (group enriched, 13860.0 nCPM)
- BTNL3: (cell type enhanced, 96.3 nCPM)
- BTNL8: (group enriched, 150.0 nCPM)
- C3orf52: (cell type enhanced, 213.1 nCPM)
- C9orf152: (cell type enhanced, 129.1 nCPM)
- CAMK2N1 (calcium/calmodulin dependent protein kinase II inhibitor 1): (cell type enhanced, 465.2 nCPM)
- CANT1: (cell type enhanced, 168.1 nCPM)
- CAPN13: (cell type enriched, 782.5 nCPM)
- CAPN5: (cell type enhanced, 144.8 nCPM)
- CAPN9: (group enriched, 243.3 nCPM)
- CCL15: (cell type enhanced, 7.8 nCPM)
- CCL24: (cell type enhanced, 47.7 nCPM)
- CDH17: (cell type enhanced, 268.8 nCPM)
- CDX1: (cell type enhanced, 156.1 nCPM)
- CDX2: (cell type enhanced, 193.7 nCPM)
- CEACAM5 (CEA cell adhesion molecule 5): (group enriched, 86.0 nCPM)
- CES1: (cell type enhanced, 14.6 nCPM)
- CHRM4: (cell type enhanced, 14.8 nCPM)
- CHST5: (cell type enhanced, 25.4 nCPM)
- CHST6: (cell type enhanced, 29.1 nCPM)
- CLCA1: (cell type enriched, 6414.5 nCPM)
- CLDN3: (cell type enhanced, 1660.3 nCPM)
- CLEC2B (C-type lectin domain family 2 member B): (cell type enhanced, 327.2 nCPM)
- CLRN3: (cell type enhanced, 96.7 nCPM)
- CP: (cell type enhanced, 648.5 nCPM)
- CRACR2A: (cell type enhanced, 234.3 nCPM)
- CRACR2B: (cell type enhanced, 148.3 nCPM)
- CREB3L1: (cell type enhanced, 406.4 nCPM)
- CXCL17: (cell type enhanced, 1282.5 nCPM)
- CYP2A13: (group enriched, 109.7 nCPM)
- CYP2F1: (group enriched, 670.9 nCPM)
- DDIT4L: (cell type enhanced, 76.7 nCPM)
- DISP2: (cell type enhanced, 35.6 nCPM)
- DLL4: (group enriched, 95.4 nCPM)
- DLX1: (cell type enhanced, 5.8 nCPM)
- DQX1: (cell type enhanced, 20.6 nCPM)
- DUOX2: (group enriched, 322.3 nCPM)
- DUOXA2: (cell type enhanced, 247.6 nCPM)
- EDN2: (cell type enhanced, 421.4 nCPM)
- EIF2S3B: (cell type enhanced, 12.1 nCPM)
- ELAC1: (cell type enhanced, 2.9 nCPM)
- ENSG00000267881: (group enriched, 146.7 nCPM)
- ENSG00000279073: (cell type enhanced, 26.3 nCPM)
- ENSG00000283321: (cell type enhanced, 19.4 nCPM)
- ENSG00000286015: (cell type enhanced, 43.5 nCPM)
- ENTPD8: (group enriched, 243.0 nCPM)
- EPCAM: (cell type enhanced, 1377.2 nCPM)
- EPS8L3: (cell type enhanced, 106.6 nCPM)
- ERN2: (cell type enhanced, 269.7 nCPM)
- F3: (cell type enhanced, 927.2 nCPM)
- FAM177B: (cell type enhanced, 257.5 nCPM)
- FCGBP: (cell type enriched, 10323.0 nCPM)
- FCRL4 (Fc receptor like 4): (cell type enhanced, 3.2 nCPM)
- FER1L6 (fer-1 like family member 6): (group enriched, 1164.9 nCPM)
- FFAR4: (cell type enhanced, 126.3 nCPM)
- FMOD: (cell type enhanced, 78.4 nCPM)
- FOXA2: (cell type enhanced, 81.1 nCPM)
- FOXA3: (cell type enhanced, 310.7 nCPM)
- FUT2: (cell type enhanced, 307.8 nCPM)
- GALNT12: (cell type enhanced, 209.6 nCPM)
- GALNT5: (cell type enhanced, 257.1 nCPM)
- GALNT8: (cell type enhanced, 223.1 nCPM)
- GCNT3: (cell type enhanced, 133.0 nCPM)
- GFI1: (cell type enhanced, 20.8 nCPM)
- GK5: (cell type enhanced, 267.0 nCPM)
- GPA33: (group enriched, 292.6 nCPM)
- GPR153: (cell type enhanced, 109.9 nCPM)
- GPRC5C: (cell type enhanced, 227.2 nCPM)
- GPRIN2: (cell type enhanced, 47.6 nCPM)
- GPX2: (cell type enhanced, 2187.4 nCPM)
- GSDMB: (cell type enhanced, 81.5 nCPM)
- GSTA1: (cell type enhanced, 1159.2 nCPM)
- GSTA5: (cell type enhanced, 2.9 nCPM)
- H3C12: (cell type enhanced, 82.3 nCPM)
- HEPACAM2: (cell type enhanced, 619.3 nCPM)
- HEPH: (cell type enhanced, 233.5 nCPM)
- HID1: (cell type enhanced, 116.1 nCPM)
- HNF4A: (cell type enhanced, 235.7 nCPM)
- HNF4G: (cell type enhanced, 290.7 nCPM)
- HOXB13: (cell type enhanced, 64.3 nCPM)
- HOXD12: (cell type enhanced, 1.7 nCPM)
- HOXD13: (cell type enhanced, 9.5 nCPM)
- HRCT1: (group enriched, 62.9 nCPM)
- HS3ST1: (cell type enhanced, 378.6 nCPM)
- HSD11B2: (cell type enhanced, 362.7 nCPM)
- IFI27: (cell type enhanced, 1558.6 nCPM)
- IHH: (cell type enhanced, 50.7 nCPM)
- IL17RE: (cell type enhanced, 96.8 nCPM)
- IL37: (cell type enhanced, 1.3 nCPM)
- ILDR1 (immunoglobulin like domain containing receptor 1): (cell type enhanced, 38.8 nCPM)
- INAVA: (cell type enhanced, 92.5 nCPM)
- IQCM: (cell type enhanced, 93.4 nCPM)
- ISX: (cell type enhanced, 18.9 nCPM)
- ITM2C: (cell type enhanced, 863.7 nCPM)
- IYD: (cell type enhanced, 33.1 nCPM)
- KAZALD1 (Kazal type serine peptidase inhibitor domain 1): (group enriched, 69.9 nCPM)
- KCNJ12 (potassium inwardly rectifying channel subfamily J member 12): (cell type enhanced, 29.1 nCPM)
- KCNJ18: (cell type enhanced, 1.9 nCPM)
- KLF4: (cell type enhanced, 916.9 nCPM)
- KLHDC7B: (cell type enhanced, 7.8 nCPM)
- KLK1: (group enriched, 1406.0 nCPM)
- KLK15: (cell type enhanced, 45.0 nCPM)
- KREMEN2: (group enriched, 18.6 nCPM)
- KRT20: (cell type enhanced, 24.4 nCPM)
- KRT8: (cell type enhanced, 3744.4 nCPM)
- KRTAP4-1: (cell type enhanced, 1.1 nCPM)
- LCN2: (cell type enhanced, 8399.9 nCPM)
- LGALS4: (cell type enhanced, 3764.1 nCPM)
- LGALS9: (cell type enhanced, 181.3 nCPM)
- LGALS9B: (group enriched, 67.7 nCPM)
- LHFPL7: (cell type enhanced, 15.5 nCPM)
- LIPH (lipase H): (cell type enhanced, 561.2 nCPM)
- LRRC17: (cell type enhanced, 201.0 nCPM)
- LRRC26: (cell type enhanced, 582.6 nCPM)
- LRRC31: (cell type enhanced, 57.8 nCPM)
- LTK: (cell type enhanced, 18.4 nCPM)
- LYPD8: (cell type enhanced, 9.6 nCPM)
- MAMDC4: (cell type enhanced, 25.3 nCPM)
- MED24: (cell type enhanced, 217.5 nCPM)
- MLPH (melanophilin): (cell type enhanced, 321.3 nCPM)
- MMP10 (matrix metallopeptidase 10): (cell type enhanced, 142.7 nCPM)
- MNX1: (cell type enhanced, 40.2 nCPM)
- MOGAT2: (cell type enhanced, 46.1 nCPM)
- MPV17L: (cell type enhanced, 1.9 nCPM)
- MSLN: (cell type enhanced, 998.0 nCPM)
- MST1R (macrophage stimulating 1 receptor): (cell type enhanced, 33.4 nCPM)
- MTMR11: (cell type enhanced, 105.8 nCPM)
- MUC12: (cell type enhanced, 220.4 nCPM)
- MUC13: (cell type enhanced, 930.6 nCPM)
- MUC16: (cell type enhanced, 953.4 nCPM)
- MUC2 (mucin 2, oligomeric mucus/gel-forming): (cell type enriched, 575.2 nCPM)
- MUC3A: (cell type enhanced, 159.1 nCPM)
- MUC5AC: (group enriched, 78.6 nCPM)
- MUC5B: (group enriched, 784.5 nCPM)
- MYO7B: (cell type enhanced, 139.0 nCPM)
- NBPF4: (cell type enhanced, 1.9 nCPM)
- NEURL3: (cell type enhanced, 35.0 nCPM)
- NHEJ1: (cell type enhanced, 22.4 nCPM)
- NXPE1: (group enriched, 586.1 nCPM)
- NXPE2: (cell type enhanced, 35.8 nCPM)
- NXPE4: (group enriched, 102.0 nCPM)
- OTX1: (cell type enhanced, 38.8 nCPM)
- P2RX4: (cell type enhanced, 156.5 nCPM)
- P2RY4: (cell type enriched, 1.8 nCPM)
- PIGZ: (cell type enhanced, 136.7 nCPM)
- PIK3R3: (cell type enhanced, 71.8 nCPM)
- PIP5KL1: (cell type enhanced, 35.9 nCPM)
- PLA2G10: (cell type enhanced, 111.9 nCPM)
- PLS1: (cell type enhanced, 291.9 nCPM)
- POF1B: (cell type enhanced, 243.5 nCPM)
- POLD4: (cell type enhanced, 216.6 nCPM)
- PPDPFL: (group enriched, 93.2 nCPM)
- PRAC1: (cell type enhanced, 595.6 nCPM)
- PRR15L: (cell type enhanced, 120.2 nCPM)
- PRSS23: (cell type enhanced, 1401.0 nCPM)
- RAB26: (cell type enhanced, 170.4 nCPM)
- RAP1GAP: (cell type enhanced, 155.0 nCPM)
- RARRES1: (cell type enhanced, 3279.6 nCPM)
- RASD2: (cell type enhanced, 15.4 nCPM)
- RBBP8NL: (cell type enhanced, 58.3 nCPM)
- RDH10: (cell type enhanced, 565.0 nCPM)
- REG4 (regenerating family member 4): (group enriched, 4100.5 nCPM)
- REP15: (cell type enriched, 561.8 nCPM)
- RETNLB: (cell type enriched, 178.3 nCPM)
- RIMS1: (cell type enhanced, 559.2 nCPM)
- RNASE4: (cell type enhanced, 103.5 nCPM)
- RNF103-CHMP3: (cell type enhanced, 71.8 nCPM)
- SACK1E: (cell type enhanced, 268.5 nCPM)
- SATB2: (cell type enhanced, 280.1 nCPM)
- SCGB3A1: (group enriched, 7815.5 nCPM)
- SEMA3A: (cell type enhanced, 341.7 nCPM)
- SERPINB11: (cell type enhanced, 656.3 nCPM)
- SERPINB3: (cell type enhanced, 2009.7 nCPM)
- SGSM3: (cell type enhanced, 111.7 nCPM)
- SIX4: (cell type enhanced, 65.0 nCPM)
- SLC12A8: (cell type enhanced, 156.6 nCPM)
- SLC26A6: (cell type enhanced, 41.4 nCPM)
- SLC2A10: (cell type enhanced, 84.3 nCPM)
- SLC35A1: (cell type enhanced, 79.0 nCPM)
- SLC5A5: (group enriched, 551.5 nCPM)
- SLC6A7: (cell type enhanced, 26.9 nCPM)
- SLITRK6: (cell type enhanced, 62.1 nCPM)
- SLPI: (cell type enhanced, 12808.6 nCPM)
- SMIM22: (cell type enhanced, 1211.2 nCPM)
- SMIM31: (cell type enhanced, 178.7 nCPM)
- SORD: (cell type enhanced, 892.2 nCPM)
- SPDEF: (cell type enhanced, 308.0 nCPM)
- SPINK4: (cell type enriched, 9485.8 nCPM)
- SRARP (steroid receptor associated and regulated protein): (group enriched, 73.8 nCPM)
- SRMS: (cell type enhanced, 15.7 nCPM)
- ST6GALNAC1: (cell type enhanced, 811.2 nCPM)
- SULT1C3: (cell type enhanced, 6.1 nCPM)
- SULT1E1 (sulfotransferase family 1E member 1): (cell type enhanced, 139.8 nCPM)
- SYT7: (cell type enhanced, 112.6 nCPM)
- SYTL2: (cell type enhanced, 942.2 nCPM)
- SYTL5: (cell type enhanced, 102.1 nCPM)
- TBX10: (group enriched, 138.1 nCPM)
- TCEA3: (cell type enhanced, 274.4 nCPM)
- TFCP2L1: (cell type enhanced, 1196.1 nCPM)
- TFF3: (cell type enriched, 56753.5 nCPM)
- TLL2: (cell type enhanced, 26.7 nCPM)
- TM4SF5: (cell type enhanced, 177.3 nCPM)
- TMEM213: (group enriched, 237.9 nCPM)
- TMEM236: (cell type enhanced, 99.4 nCPM)
- TMPRSS7: (cell type enhanced, 8.3 nCPM)
- TPSG1: (cell type enriched, 269.4 nCPM)
- TRPA1 (transient receptor potential cation channel subfamily A member 1): (cell type enhanced, 74.3 nCPM)
- TSPAN1: (cell type enhanced, 1777.7 nCPM)
- TSPAN13: (cell type enhanced, 413.6 nCPM)
- UGT2A1: (cell type enhanced, 19.4 nCPM)
- URAD (ureidoimidazoline (2-oxo-4-hydroxy-4-carboxy-5-) decarboxylase): (cell type enhanced, 101.7 nCPM)
- VIL1 (villin 1): (cell type enhanced, 160.1 nCPM)
- VIPR1: (cell type enhanced, 100.2 nCPM)
- VMO1: (cell type enriched, 6465.0 nCPM)
- WFDC2: (cell type enhanced, 39115.1 nCPM)
- WFDC6: (cell type enhanced, 1.9 nCPM)
- WNK4: (cell type enhanced, 115.9 nCPM)
- WNT7B (Wnt family member 7B): (cell type enhanced, 48.5 nCPM)
- ZG16: (cell type enriched, 48497.2 nCPM)
- ZNF468: (cell type enhanced, 1.9 nCPM)
